# Donepezil hydrochloride

Organism: Homo sapiens
Source: DSigDB
Evidence: PubChem bioassay activity

Targets (1):
- ESR1 (estrogen receptor 1): Potency 26.6032 uM
